TG(22:4(7Z,10Z,13Z,16Z)/18:1(9Z)/22:6(4Z,7Z,10Z,13Z,16Z,19Z))
Homo sapiens, Harmonizome dataset HMDB Metabolites of Enzymes

Link: http://www.hmdb.ca/metabolites/HMDB54737
Set type: metabolite
Association: protein-metabolite associations by manual literature curation
Measurement: association by literature curation

Genes (34):
- APOC3 (apolipoprotein C3)
- CPT1A (carnitine palmitoyltransferase 1A)
- LIPF (lipase F, gastric type)
- CETP (cholesteryl ester transfer protein)
- LIPC (lipase C, hepatic type)
- APOB (apolipoprotein B)
- LIPG (lipase G, endothelial type)
- SLC27A1 (solute carrier family 27 member 1)
- DGAT1 (diacylglycerol O-acyltransferase 1)
- APOA4 (apolipoprotein A4)
- CD36 (CD36 molecule (CD36 blood group))
- APOA5 (apolipoprotein A5)
- PNLIPRP1 (pancreatic lipase related protein 1)
- MOGAT3 (monoacylglycerol O-acyltransferase 3)
- PLB1 (phospholipase B1)
- P4HB (prolyl 4-hydroxylase subunit beta)
- CPT1B (carnitine palmitoyltransferase 1B)
- LIPA (lipase A, lysosomal acid type)
- MGLL (monoglyceride lipase)
- CPT2 (carnitine palmitoyltransferase 2)
- MOGAT2 (monoacylglycerol O-acyltransferase 2)
- APOE (apolipoprotein E)
- LPL (lipoprotein lipase)
- PNPLA3 (patatin like domain 3, 1-acylglycerol-3-phosphate O-acyltransferase)
- PNLIP (pancreatic lipase)
- PNPLA4 (patatin like domain 4, phospholipase and triacylglycerol lipase)
- MTTP (microsomal triglyceride transfer protein)
- LIPE (lipase E, hormone sensitive type)
- CES1 (carboxylesterase 1)
- APOA1 (apolipoprotein A1)
- MOGAT1 (monoacylglycerol O-acyltransferase 1)
- PNLIPRP2 (pancreatic lipase related protein 2 (gene/pseudogene))
- DGAT2 (diacylglycerol O-acyltransferase 2)
- CEL (carboxyl ester lipase)
